molecular function activator activity
Aspergillus nidulans FGSC A4, Gene Ontology annotations

A molecular function regulator that activates or increases the activity of its target via non-covalent binding that does not result in covalent modification to the target.

Identifier: GO:0140677
Parent terms: is a molecular function regulator activity
Child terms with annotated genes: ATPase activator activity (10); enzyme activator activity (97); signaling receptor activator activity (2)
Aspect: molecular function
Evidence codes: IBA biological aspect of ancestor

Genes annotated directly (1):
- ANIA_05403 (uncharacterized protein): enables, IBA

Further genes annotated to more specific terms (109):
ANIA_06067, pre1, ANIA_06170, ANIA_01104, ANIA_04537, ANIA_04998, atg17, ANIA_06618, AN11010, ANIA_04862, ANIA_04314, ANIA_00655, ANIA_04453, pex12, ANIA_10743, ANIA_03678, ANIA_09467, ANIA_00439, ANIA_00814, ANIA_10076, ANIA_09413, ANIA_04274, ANIA_05787, ANIA_06288, ANIA_05341,
ANIA_09463, ANIA_10474, asf1, sskA, ANIA_02144, ANIA_05814, cpcB, ANIA_09448, ANIA_07746, nap1, pxr1, ANIA_03937, pam18, rhbA, ANIA_01629, rgd1, ANIA_10640, flbA, ANIA_01335, ANIA_10140, ANIA_05602, ANIA_04598, ANIA_05407, ANIA_05607, ANIA_01931,
ANIA_10355, ANIA_06573, ANIA_05677, ANIA_09424, ANIA_00573, ANIA_01280, creC, ANIA_06033, ANIA_07576, ANIA_01980, ANIA_01370, ANIA_10554, ANIA_04981, ANIA_05617, ANIA_03746, ANIA_10721, ppgA, snf4, ANIA_01474, hymA, ANIA_10470, ANIA_02731, AN10778, rrd2, ANIA_03628,
ANIA_00281, ANIA_00108, ANIA_07742, ANIA_03446, ANIA_07650, ANIA_04890, rpp1, rrd1, ANIA_02222, iml1, ANIA_03735, ANIA_07015, sec23, ANIA_03094, ANIA_10734, ANIA_04560, ANIA_01025, rgsA, ANIA_06590, ANIA_07750, ANIA_07444, pup3, ANIA_06191, ANIA_02965, ANIA_01779,
ANIA_04036, ANIA_10088, ANIA_00475, ANIA_01982, ANIA_03752, ANIA_07360, ANIA_05920, ANIA_00232, ANIA_01469
